Organism: Gallus gallus
Source: Gene Ontology annotations
Aspect: cellular component
Evidence codes: IBA biological aspect of ancestor; IEA electronic annotation

Genes annotated directly (3):
- DET1 (de-etiolated homolog 1 (Arabidopsis)): part of, IBA
- GLMN (glomulin, FKBP associated protein): part of, IBA; IEA
- RBX1 (ring-box 1): part of, IBA; IEA

Genes annotated directly: part of, IEA (9):
RNF7 CUL4A CUL1 CUL4B CUL2 ZSWIM8 CAND1 CUL3 CUL5

Further genes annotated to more specific terms (151):
A0A8V0ZH27, AMBRA1, ANAPC1, ANAPC10, ANAPC16, ANAPC2, ANAPC4, ANAPC5, ANAPC7, ANKRD9, APPBP2, ARIH1, ASB11, ASB4, ASB7, ASB9, BBS5, CACYBP, CCNF, CDC16, CDC20B, CDC23, CDC26, CDC27, CDKN1B,
CKS1B, CKS2, COMMD1, CRBN, CUL9, DCAF1, DCAF10, DCAF12L2, DCAF13, DCAF15, DCAF17, DCAF4L2, DCAF5, DCAF6, DCAF7, DCAF8, DDA1, DDB1, DDB2, DEPDC5, DTL, ELOB, ENC1, FBXL15, FBXL16,
FBXL18, FBXL20, FBXL21, FBXL22, FBXL5, FBXL7, FBXL8, FBXO11, FBXO15, FBXO18, FBXO2, FBXO22, FBXO3, FBXO31, FBXO39, FBXO42, FBXO45, FBXO46, FBXO48, FBXO7, FBXO9, FBXW11, FBXW5, FBXW7, FBXW8,
FEM1A, FEM1B, FEM1C, FZR1, GAN, IVNS1ABP, KBTBD12, KBTBD13, KBTBD2, KBTBD3, KBTBD8, KCTD10, KCTD17, KCTD2, KDM2B, KLHDC1, KLHDC10, KLHDC2, KLHDC3, KLHL1, KLHL10, KLHL11, KLHL15, KLHL17, KLHL18,
KLHL2, KLHL20, KLHL21, KLHL22, KLHL23, KLHL24, KLHL25, KLHL26, KLHL29, KLHL3, KLHL30, KLHL36, KLHL38, KLHL40, KLHL42, KLHL5, KLHL6, KLHL7, KLHL9, LOC100859602, LOC421255, LOC428319, LRR1, LRRC41, LRRC58,
LZTR1, MAD2L2, PCMTD1, PDCD6, PEF1, PEX11G, POLL, RFWD2, SKP1, SKP2, SOCS2, SOCS7, SPOP, SPOPL, SPSB1, SPSB4, TMEM183A, TNFAIP1, TRAF7, TRPC4AP, USP47, VHL, WDR77, WDTC1, ZER1,
ZSWIM6

GO term: cullin-RING ubiquitin ligase complex
Any ubiquitin ligase complex in which the catalytic core consists of a member of the cullin family and a RING domain protein; the core is associated with one or more additional proteins that confer substrate specificity.
Identifier: GO:0031461
Synonyms: CRL complex; cullin complex
Parent terms: is a ubiquitin ligase complex
Child terms with annotated genes: anaphase-promoting complex (14); SCF ubiquitin ligase complex (45); Cul2-RING ubiquitin ligase complex (20); Cul3-RING ubiquitin ligase complex (51); Cul5-RING ubiquitin ligase complex (15); Cul7-RING ubiquitin ligase complex (5); Cul4-RING E3 ubiquitin ligase complex (29)
